Phenotype: growth in exponential phase: decreased rate (vanillin)
Species: Saccharomyces cerevisiae S288C
Database: Saccharomyces Genome Database phenotype annotations
Parent terms: is a growth in exponential phase: decreased rate

Genes whose perturbation gives this phenotype (1):
- TRS85 (Trs85p): overexpression, classical genetics, specific growth rate decreased by 31% relative to wt in vanillin-treated cells PMID:32729986
